Organism: Homo sapiens
Source: HumanCyc, ConsensusPathDB

Genes (4):
NT5C2, XDH, GDA, PNP

Pathway: guanosine nucleotides degradation
